Gene list: Secondary Malignant Neoplasm Of Lung
Species: Homo sapiens
Database: Harmonizome dataset DisGeNET Gene-Disease Associations
Link: https://www.disgenet.org/browser/0/1/0/C0153676
Set type: disease
Association: gene-disease associations curated from genetic association studies
Measurement: genetic association by data aggregation from genome-wide association and other genetic association studies

Genes (1204):
AATF ABAT ABCB1 ABCB5 ABCC1 ABCE1 ABCG2 ABI1 ACAT1 ACKR3 ACKR4 ACOT11 ACOX1 ACTB ACTN4 ADAM10 ADAM12 ADAM17 ADAM23 ADAM28 ADAM9 ADAMTS1 ADD1 ADGRE2 ADGRE5
AFP AGER AGO2 AGTR1 AHNAK AHR AHSA1 AIMP1 AIMP2 AIRE AK4 AKAP12 AKIP1 AKR1B1 AKT1 AKT2 ALB ALCAM ALDH18A1 ALDH3A1 ALK ALOX12 ALOX15 ALOX5 ALPI
ALPP ANGPT1 ANGPT2 ANGPT4 ANGPTL1 ANGPTL4 ANKRD40CL ANO2 ANP32B ANXA1 ANXA2 ANXA2R ANXA6 APBA3 APC APOE AR ARF1 ARF6 ARHGAP17 ARHGAP25 ARHGAP26 ARHGAP9 ARHGDIB ARHGEF17
ARHGEF28 ARHGEF39 ARID1A ARID4B ARMCX1 ARR3 ARSA ASAH1 ASAP1 ASIC1 ASIC3 ASS1 ATF1 ATF3 ATF4 ATF7IP ATG7 ATM ATN1 ATP6V0C ATRAID AXL AZGP1 BACH1 BAG2
BAP1 BCAP31 BCAR1 BCHE BCL11A BCL2 BCL2L10 BCL3 BCL6B BEND3 BGLAP BHLHE40 BIRC3 BLID BMI1 BMP2 BNIP3 BPIFB1 BRAF BRCA1 BRCA2 BRD4 BRMS1 BRMS1L BSG
BTG1 BTLA C1D C1QA C2CD5 C5AR1 CA12 CA9 CACYBP CALCA CALCR CALML3 CALR CALU CAPNS1 CAPRIN1 CARF CASP3 CASP7 CASP8 CASR CASZ1 CAV1 CCDC6 CCK
CCL15 CCL17 CCL18 CCL19 CCL2 CCL21 CCL22 CCL24 CCL5 CCL7 CCL8 CCN1 CCN2 CCN3 CCN4 CCN6 CCND1 CCR1 CCR2 CCR4 CCR5 CCR7 CD109 CD151 CD200
CD22 CD24 CD274 CD28 CD34 CD40 CD44 CD47 CD55 CD58 CD59 CD70 CD81 CD82 CD86 CDC42 CDCP1 CDH1 CDH17 CDH4 CDK12 CDK5 CDKN1C CDKN2A CDKN2C
CDX2 CEACAM1 CEACAM3 CEACAM5 CEACAM6 CEACAM7 CEP70 CERS6 CFL1 CHI3L1 CHPT1 CHRM3 CHST15 CHSY1 CIB2 CIMIP1 CIP2A CKAP4 CLDN1 CLDN18 CLDN2 CLDN4 CLDN7 CLEC1B CLEC6A
CLIP1 CLSTN2 CNMD CNR1 CNTN1 COL15A1 COL18A1 COL1A1 COMMD1 COMMD3-BMI1 COPS3 CORO1A CREB1 CRISP2 CRK CRP CRYAB CSF2 CSF3 CSNK1D CST3 CSTA CSTB CTBP1 CTHRC1
CTLA4 CTNNB1 CTNNBL1 CTNND1 CTSB CTSD CTSL CTTN CXADR CXCL1 CXCL10 CXCL12 CXCL14 CXCL17 CXCL2 CXCL5 CXCL8 CXCR1 CXCR2 CXCR3 CXCR4 CYB5D2 CYGB CYP4A11 DAB2IP
DACT2 DCLK3 DCLRE1C DCN DDR2 DDX10 DDX27 DDX53 DHDDS DHFR DIAPH1 DIRAS3 DKK1 DLC1 DLD DLG5 DLL1 DLX2 DLX3 DLX5 DNAJB4 DNAJB6 DNASE1 DNER DNLZ
DNMT1 DOCK1 DPP4 DPYSL3 DPYSL4 DRG2 DROSHA DSC2 DUSP3 DUSP4 DUSP6 DUX4 E2F1 E2F2 E2F3 EDN1 EEF1E1 EFNA1 EGF EGFR EGR1 EIF3I EIF4A1 EIF4A2 EIF4E
ELF5 ELP3 EML4 EMP1 ENO1 ENY2 EPAS1 EPB41L3 EPB41L5 EPCAM EPHA10 EPHA2 EPHA8 EPHB2 EPHB4 EPHB6 EPX ERBB2 ERBB3 EREG ESR1 ESR2 ESRP1 ESRRA ETS2
EWSR1 EYA2 EZH2 EZR F2RL2 F3 F9 FABP4 FABP5 FAIM2 FAM3C FAS FASN FBLN2 FBXO22 FBXW11 FCGRT FDFT1 FDXR FERMT1 FERMT2 FES FGF1 FGF13 FGF2
FGF23 FGF4 FGFR1 FGFR3 FGFR4 FHIT FHL2 FILIP1L FLOT2 FLT1 FLT4 FMR1 FN1 FNBP1L FOLH1 FOS FOSB FOSL1 FOXC1 FOXF2 FOXH1 FOXL1 FOXM1 FOXO1 FOXO3
FOXO4 FOXP3 FOXR2 FPR2 FSCN1 FST FSTL1 FUS FUT8 FZD7 G3BP1 GABPA GABRA3 GABRP GALNT14 GALNT6 GASK1B GATA3 GATA4 GCNT2 GDE1 GDF11 GDF15 GDF2 GHRH
GINS2 GJA1 GJB2 GJB4 GLB1 GLI1 GLRX3 GLS2 GNB5 GOLM1 GORASP1 GPAT3 GPI GPNMB GPR132 GPRC5A GPT GRAP2 GRB2 GRN GSDMB GSE1 GSK3B GSR GSTK1
GTF2I GUCY2C GZMB HACE1 HAX1 HCAR2 HDAC2 HDAC7 HDAC9 HDGF HEATR6 HEG1 HES1 HGF HIF1A HIPK3 HK2 HLA-C HMGA2 HMGB1 HMOX1 HNF1A HNF4A HOXA10 HOXA5
HOXB7 HOXB9 HOXC9 HOXD11 HPGD HPSE HRAS HRC HSP90AA1 HSP90AB1 HSPB1 HSPB2 HSPB3 HSPG2 HTATIP2 HTR1D HYAL1 HYAL2 HYOU1 IAPP ICAM1 ICOS ID1 IDH1 IDH2
IDO1 IFIT5 IFITM2 IFNA1 IFNA13 IFNAR1 IFNG IGF1 IGF1R IGF2BP1 IGFBP2 IGFBP3 IGFBP5 IL10 IL11RA IL13 IL13RA2 IL15 IL16 IL17A IL17C IL17F IL1A IL1B IL1R1
IL1RN IL2 IL23A IL23R IL24 IL25 IL27 IL2RA IL31 IL32 IL33 IL4 IL4I1 IL6 ING4 ING5 INHBA INPP4B INSR IQGAP1 IRF8 IRX1 ITGA3 ITGA5 ITGAM
ITGAV ITGB1 ITGB3 ITGB4 ITIH4 ITIH5 JAG1 JAK2 JAZF1 JUN JUNB JUND KANK2 KAT5 KCNK9 KCNMB2 KCTD7 KDM1A KDM4C KDR KEAP1 KIF14 KIF22 KIF5B KISS1
KISS1R KLF4 KLF8 KLF9 KLK3 KLK6 KLRG1 KRAS KRT17 KRT19 KRT20 KRT7 L1CAM LAMC2 LAMP1 LAMP2 LAMTOR1 LARP6 LASP1 LCN2 LDOC1 LEF1 LGALS1 LGALS3 LGALS7
LGALS7B LGMN LGR4 LIAT1 LIFR LILRB1 LIPE LMCD1 LMO3 LMO4 LOX LOXL2 LOXL4 LPAR5 LPP LRATD2 LRP1 LRP6 LTB4R LTF LUM LY6K MACC1 MADD MAF
MAFK MAGEA1 MAGED4 MAGED4B MAGEH1 MAGT1 MALT1 MAOA MAOB MAP2K4 MAP2K5 MAP2K7 MAP3K21 MAP3K5 MAP3K7 MAP3K8 MAP4K4 MAPK1 MAPK14 MAPK3 MAPK7 MAPK8 MARCKSL1 MAT2B MCAM
MCL1 MCU MDK MDM2 MECOM MET MFSD12 MGAT1 MGAT3 MID1 MIF MLF2 MLH1 MLLT11 MMP1 MMP12 MMP13 MMP14 MMP17 MMP2 MMP3 MMP7 MMP8 MMP9 MNAT1
MOK MORC2 MSC MSH2 MSRB1 MT-CO2 MT1X MTA1 MTA2 MTDH MTOR MUC1 MUC16 MUC4 MVP MYC MYCBPAP MYCL MYCN MYD88 MYDGF MYO10 MYO7A MYOCD NAPSA
NCF1 NCF4 NCOA1 NCOA3 NDRG1 NEDD9 NELL1 NES NET1 NEU1 NEURL1 NF2 NFATC2 NFE2L2 NFKB1 NID1 NISCH NKD1 NKX2-1 NME1 NME1-NME2 NME2 NMI NMU NOC2L
NOG NOS1 NOS3 NOTCH1 NOTCH2 NOTCH3 NOX4 NPAS1 NPNT NPR1 NR1I3 NR2C2 NRAS NRP1 NT5E NTN1 NTN4 NTRK3 NUAK1 NUCLEOLIN NUDCD1 NUDT21 NUS1 OBP2A OGDH
OLFM1 OLR1 OPN3 OPRM1 OR2AG1 OSBPL5 OSM P4HA2 PAEP PAK1 PAK5 PARD3 PARP1 PARPBP PAX3 PAX8 PBK PC PCBP1 PCDH7 PCNA PCSK7 PCYT1A PDCD1 PDCD1LG2
PDGFD PDGFRB PDIA3 PDK1 PDPN PEA15 PEAK1 PEBP1 PECAM1 PF4 PGF PGK1 PGLS PHGDH PHLDA2 PIEZO1 PIGR PIK3CA PIK3CB PIK3CD PIK3CG PIM3 PIN1 PITPNM1 PKM
PKN3 PLA2G6 PLAAT3 PLAAT4 PLAC8 PLAU PLCD1 PLCG1 PLD2 PLEKHG2 PLG PLIN1 PLOD2 PLOD3 PLPP1 PMAIP1 PMEL PMEPA1 PMFBP1 PNPLA2 POLDIP2 POMC POSTN POU1F1 POU5F1
PPARGC1A PPBP PPIA PPP1R26 PPP4C PPRC1 PRAME PRC1 PRDM1 PRDM14 PRDM16 PRDX1 PRDX4 PRDX6 PRKAR1A PRKCA PRKCB PRKCI PRKD1 PRKD2 PRMT5 PRMT9 PRNP PROK2 PROM1
PROX1 PRPF31 PRRT2 PRSS55 PRTN3 PSCA PSG2 PTBP1 PTCH1 PTEN PTGES PTGS1 PTGS2 PTH PTHLH PTK6 PTK7 PTP4A3 PTPN1 PTPN12 PTPN9 PTPRT PTRH2 PTTG1 PTTG1IP
PVR QTRT1 RAB11FIP4 RAB31 RAB37 RAB3D RAC1 RAD51 RAF1 RAG2 RALBP1 RAPH1 RARA RASSF6 RBM14 RBM14-RBM4 RBM5 RBMS3 RBP2 RCAN1 RCC2 RCCD1 RELA RET RETREG1
RETREG2 RFC3 RHOA RIGI RIOK3 RIPK1 RIPK2 RNASE3 RNF144A RNF19A RNF6 RNF7 ROBO3 ROR1 ROS1 RPE65 RPL39 RPL7A RPS3 RPS6KA1 RPTOR RRM2B RSAD2 RTN4R RUNX2
RYBP S100A1 S100A14 S100A2 S100A4 S100A8 S100B S1PR1 S1PR3 SACK1B SAMHD1 SARS1 SARS2 SASH1 SATB1 SCARA5 SCD SCGB1A1 SCN10A SDC1 SDC2 SDCBP SELE SELP SEMA3A
SEMA4C SEPTIN9 SERPINB2 SERPINE1 SERPINE2 SERPINF1 SETD2 SETDB1 SFRP1 SFRP5 SFTPC SGSM3 SH2B2 SH3GLB1 SH3PXD2B SHARPIN SHMT1 SIM2 SIN3A SIN3B SIPA1 SIRT1 SIRT4 SIRT7 SIX1
SKA3 SKAP2 SKP2 SLC11A2 SLC12A5 SLC19A2 SLC20A1 SLC25A22 SLC25A37 SLC2A1 SLC2A5 SLC34A2 SLC40A1 SLC46A3 SLC4A9 SLC5A8 SLC6A8 SLCO6A1 SLPI SMAD2 SMAD4 SMAD7 SMARCB1 SMARCE1 SMN1
SMN2 SMO SMUG1 SNAI1 SNAI2 SND1 SOCS2 SOD2 SOSTDC1 SOX2 SOX30 SOX9 SP1 SP7 SPANXB1 SPANXC SPARC SPC24 SPG7 SPHK1 SPHK2 SPINK1 SPINT1 SPNS2 SPON1
SPOP SPP1 SPZ1 SRCIN1 SRF SRPX2 ST6GALNAC5 STARD13 STAT1 STAT3 STC1 STEAP4 STIM1 STING1 STIP1 STK11 STMN1 STRAP STUB1 STYK1 STYX SUV39H1 SYNJ2 SYT1 TAFAZZIN
TAGLN2 TAS2R38 TAX1BP3 TBC1D2B TBC1D9 TBK1 TBX1 TBX2 TBX5 TCEA1 TCF21 TCIM TCN1 TDO2 TDRD3 TEK TERT TES TET2 TFAP2C TFPI TFPI2 TFRC TG TGFB1
TGFB1I1 TGFB2 TGFBR1 TGFBR2 TGFBR3 THBS1 THBS2 TIGIT TIMM8A TIMP1 TIMP2 TIMP3 TIMP4 TLE4 TLR2 TLR3 TLR4 TLR7 TLR9 TMBIM6 TMED3 TMEM17 TMPRSS4 TMSB4X TNC
TNF TNFAIP8 TNFRSF11A TNFRSF11B TNFRSF12A TNFRSF13B TNFRSF17 TNFRSF1A TNFSF10 TNFSF11 TNFSF13 TOX4 TP53 TP53INP1 TP53RK TP63 TPCN1 TPCN2 TPPP2 TRAF4 TRAF6 TRIM13 TRIM27 TRIM28 TRIM46
TRIM66 TRIP10 TRIP13 TRO TRPM7 TSACC TSC1 TSC2 TSG101 TSHR TSLP TSPO TTF1 TUFT1 TUSC2 TWIST1 TWSG1 TXN TXNRD2 TYMS TYRP1 UBE2I UBE2V1 UCHL1 UGT8
ULK1 UMPS UPRT UQCRFS1 URI1 USP1 USP14 USP17L2 USP17L24 USP17L25 USP17L26 USP17L27 USP17L28 USP17L29 USP17L30 USP22 USP25 USP54 UVRAG VAMP8 VANGL1 VANGL2 VASH1 VAV3 VCAM1
VCAN VCP VDR VEGFA VEGFC VEGFD VIM VWF WIF1 WLS WNK1 WNT5A WT1 WWOX XIAP XRCC1 YAP1 YPEL3 YY1 ZBTB24 ZBTB38 ZEB1 ZEB2 ZNF197 ZNF281
ZNF322 ZNF395 ZNF469 ZNF703
